GO term: negative regulation of cold-induced thermogenesis
Species: Sus scrofa
Database: Gene Ontology annotations
Description: Any process that stops, prevents, or reduces the rate of cold-induced thermogenesis.
Identifier: GO:0120163
Parent terms: is a negative regulation of multicellular organismal process; is a regulation of cold-induced thermogenesis
Regulates: negatively regulates cold-induced thermogenesis
Aspect: biological process
Evidence codes: IEA electronic annotation; ISS sequence or structural similarity

Genes annotated directly (1):
- QKI (QKI, KH domain containing RNA binding): involved in, IEA; ISS

Genes annotated directly: involved in, IEA (31):
FOXC2, WNT10B, TLR4, FLCN, ABHD6, NR1D1, NOVA2, ACOT11, NOVA1, ZNF423, TLE3, ADAM17, ACOT13, RB1, ACTN3, NOTCH1, LGR4, PLCL1, LAMA4, PGAM5, HOXC10, IL18R1, NR1H3, PLCL2, CIDEA,
IP6K1, ATF4, ID1, STK11, ADAMTS5, ARRDC3
